microRNA set: positive regulation of lipopolysaccharide-mediated signaling pathway (GO:0031666)
Species: Mus musculus
Database: miEAA, GO Annotations indirect mature

microRNAs (37):
mmu-miR-1187, mmu-miR-1198-5p, mmu-miR-124-3p, mmu-miR-125a-5p, mmu-miR-144-3p, mmu-miR-146a-3p, mmu-miR-146a-5p, mmu-miR-149-5p, mmu-miR-181a-5p, mmu-miR-297b-3p, mmu-miR-3072-3p, mmu-miR-3086-3p, mmu-miR-329-3p, mmu-miR-338-5p, mmu-miR-362-3p, mmu-miR-362-5p, mmu-miR-466a-3p, mmu-miR-466a-5p, mmu-miR-466d-3p, mmu-miR-466d-5p, mmu-miR-466e-3p, mmu-miR-466e-5p, mmu-miR-466f-3p, mmu-miR-466i-5p, mmu-miR-466k,
mmu-miR-466l-5p, mmu-miR-466n-3p, mmu-miR-466p-5p, mmu-miR-467g, mmu-miR-511-3p, mmu-miR-590-3p, mmu-miR-669f-3p, mmu-miR-669m-3p, mmu-miR-693-3p, mmu-miR-741-3p, mmu-miR-758-3p, mmu-miR-871-5p
